Organism: Homo sapiens
Source: ChEA3 tissue library, innate immunity
Content: genes co-expressed with the factor in samples of this tissue

Co-expressed genes (300):
AP001052.1 RPL10AP1 SMURF2P1 RP11-378G13.2 SNRPGP18 IL5 AMY1A AMY1B ZNF2 RPL7AP60 KYAT1 FBXW9 RPL29P25 RP11-609L3.2 RPL23AP30 REXO1L2P BNIP3P5 IQCF5 RP11-347C12.8 ATP5MC1P5 RP11-87N24.1 KRTAP13-6P AC019185.3 DUX4L33 AC087392.1
RP11-388E23.3 DDI1 CTC-224D3.1 BX072566.1 RPL31P9 OR2Y1 RPS3AP32 COX6CP6 RPL30P15 SNRPEP3 RPL23AP18 AKR1E2 CKMT2 PSKH1 RP11-1348G14.7 PARS2 CENPUP2 CTB-167G5.3 PSG4 RBPMSLP PAICSP1 RPS3AP54 RP11-109N23.5 POLR3DP1 SLC25A5P7
RP11-481E4.1 PHKA1P1 RP11-213G2.5 PRPF4 RP11-46I8.1 AC009517.2 RP11-767L7.1 HINT1P1 VDAC2P3 INTS5 AC004985.12 POLR2J2 TBX19 ZNF174 BFAR ABCC8 YY1AP1 RP11-132A1.6 RPL23AP55 ANAPC1P1 FAM197Y7 ZBTB39 MOCS3 RP11-700F16.2 RPL7P34
RP11-553E24.1 COL6A4P1 BTF3P9 SUPT7L CCNB3 RPLP1P11 ETV2 RP1-130H16.18 IFIT6P ABC14-864958H18.2 ERICH6B RTBDN RPL21P66 DPAGT1 AC004158.1 AC007016.3 RPL23AP46 RP11-178C3.6 ALLC AC073476.1 MTND2P23 YES1P1 AL356585.1 AL356585.2 AP5S1
CTD-2651B20.4 RP11-10G12.2 RP11-555H23.1 GABRB1 CLEC20A TMEM239 UBE2D3P1 RP11-62J1.3 H1-7 AKR1B10 GNMT RPL17P50 RP11-3L10.3 SERINC4 COX19 MRM1 RP5-875O13.6 RPS6P25 BOLL CPN1 RPS7P12 RP11-412B14.2 PTGDR2 HSPD1P6 ADCK1
C19orf47 KNG1 KRT8P24 RPS24P13 CHTF8P1 CRIP3 NUTM2D CNN2P4 DIS3L2 OR6K1P RP1-7G5.5 C8orf44-SGK3 RP1-273G13.1 RPL7P60 RMND5B HNRNPA1P51 CTD-3105H18.14 CSGALNACT1 IRGM MYL6P3 EEF1GP8 RP11-472I20.5 RP11-514P8.7 ZNF550 TPM3P6
RP11-63K6.1 RPL35P9 TPK1 ZNF212 SPDYE8 RPL7P42 YIPF3 RP11-810O3.2 RP11-597G23.1 LHCGR RPL5P4 CTAGE11P ARFGAP2 METTL13 CCDC86 ZNF576 PSG6 DUS3L ZKSCAN4 NPM1P4 RP11-77G22.2 TAT ZNF140 DGKA RP13-39P12.2
NUBP1 RP11-228M15.1 CTD-2583A14.10 RP11-252I14.2 AC007325.1 LINC03124 ZDHHC6 CATSPERH ACTG1P24 YJU2B AC005534.6 SPRTN ZNF781 TMEM11 ZSWIM3 DHDDS GPR21 CDHR4 RP11-191A15.1 RNF113B PCNPP1 MTCO1P18 AC005517.3 NME6 ASCC2
RP11-349G13.1 TPM3P4 GABRR1 GAPDHS RTN4RL1 CDC20 ZNF736P9Y CHTOP RP11-507K13.6 RPL7P36 SLC25A6 GPR146 UQCC4 KIF24 CHCHD2P11 TRGVB RP11-368P15.1 ANXA2P3 RP11-351O1.4 ATPAF2 SLC25A6P3 CTC-359D24.3 MTATP6P23 MTCO1P23 SNRPEP7
RP11-134E15.1 MTCO2P23 GAPDHP45 RP11-585F1.8 RP5-961K14.1 S100G UQCC1 SPRYD4 CTB-88F18.4 HMGB3P6 RP11-746M1.8 RP11-5G18.2 DYNLL1P7 OSTCP6 SPTLC1P5 AC114755.7 POP4 PMS2P3 CTD-3105H18.4 RPL27AP GORASP2 AC243945.1 RP11-46A10.8 PGAM1P10 RP11-278L15.7
RP11-490D19.8 ZNF384 DUTP2 ACTBP12 RP11-413E1.2 MLST8 RP11-486A14.1 NUTM2B MESP2 RP11-361F15.5 BCAS2P1 TROAP RP1-34B20.4 OPA3 SPDYE2B RP1-181J22.1 CELA2A HMGB2P1 SLC23A1 NLRP5 TPM3P9 AC009120.3 CLCN1 TXNRD2 AC027612.3
RPL7P46 HNRNPA3P9 DAZAP2 KTI12 AC138645.1 RP11-1023L17.2 TYW2 SPDYE10 ASB14 RP13-383K5.4 HMGB1P10 MTCO1P22 CTD-3107M8.2 AC013267.1 CSNK2B ZBTB45 PSMA2P3 RP11-120J4.1 MPPE1 MRPL15 PTTG1 L34079.2 RP5-1056L3.3 RP11-568J23.1 DNAJC30

Transcription factor: ZNF764 (zinc finger protein 764)
